Organism: Homo sapiens
Source: Enrichr library Orphanet Augmented 2021
Set type: genes associated with a disease
Resource: http://www.orphadata.org/

Genes (100):
SLC4A1, IFIT1B, HEMGN, SELP, HBM, GRAP2, CD300A, LILRA1, F13A1, CXCR1, C11orf21, GYPB, PF4, LILRB2, CSF3R, MNDA, CXCR2P1, S100A9, NFE2, FCGR2A, FCER1G, CA1, FPR1, DEFA3, CEACAM4,
FCGR3A, RGS18, MYO1F, PADI4, NFAM1, PHOSPHO1, GP9, HBD, FCGR3B, DPEP2, PTGDR, HBG2, PRF1, TYROBP, CYBB, IL18RAP, ADGRE3, HBG1, NKG7, HBA1, AIF1, FCER1A, PPBP, FCN1, S100A8,
SIGLEC9, S100A12, MPEG1, GZMH, DEFA1, HBB, SPI1, GATA1, LRRC25, SLC11A1, RASGRP2, ALOX5, FCGR2C, EPB42, LYZ, CXCR2, RASGRP4, ABTB1, GNLY, LY6G6F, LTF, CX3CR1, HBA2, C3orf86P, CMTM5,
CLEC12A, CD300LF, ADGRG3, C1orf162, AQP9, GIMAP4, TAL1, CLC, CMTM2, ALAS2, TREML1, IGHA1, TLR8, FGR, HK3, FPR2, HCK, MS4A6A, GGTA1P, P2RY13, IGHG2, ITGAM, CEACAM3, AHSP, CR1

Set: Alpha-thalassemia-intellectual disability syndrome linked to chromosome 16 ORPHA:98791
